microRNA set: postsynaptic signal transduction (GO:0098926)
Species: Mus musculus
Database: miEAA, GO Annotations indirect mature

microRNAs (13):
mmu-miR-103-3p, mmu-miR-128-3p, mmu-miR-137-3p, mmu-miR-149-5p, mmu-miR-15a-5p, mmu-miR-17-5p, mmu-miR-223-3p, mmu-miR-24-3p, mmu-miR-301b-3p, mmu-miR-34b-5p, mmu-miR-541-5p, mmu-miR-758-3p, mmu-miR-9-5p
